bupivacaine
Homo sapiens, DrugCentral

Targets (10):
- CYP2D6 (cytochrome P450 family 2 subfamily D member 6 (gene/pseudogene)): pIC50 6.398; enzyme
- HTR3A (5-hydroxytryptamine receptor 3A): pIC50 4.233; ion channel
- KCNA5 (potassium voltage-gated channel subfamily A member 5): blocker; pKd 5.4; ion channel
- KCND3 (potassium voltage-gated channel subfamily D member 3): pIC50 4.5; ion channel
- KCNH2 (potassium voltage-gated channel subfamily H member 2): pIC50 4.66; ion channel
- KCNK3 (potassium two pore domain channel subfamily K member 3): pIC50 4.39; ion channel
- PTGER1 (prostaglandin E receptor 1): pIC50 5.514; gpcr
- SCN1A (sodium voltage-gated channel alpha subunit 1): pIC50 5.293; ion channel
- SCN4A (sodium voltage-gated channel alpha subunit 4): blocker; mechanism of action; pIC50 6; ion channel
- SCN5A (sodium voltage-gated channel alpha subunit 5): blocker; pIC50 5.66; ion channel
